Organism: Mus musculus
Source: MSigDB 2026.2.Mm, Mammalian Phenotype Ontology

Members (27):
Abcc10 Asl Bcl6 Btk C3 C4b Cabin1 Cd28 Cd37 Cd40 Cr2 Fas Galnt1 Icos Icosl Ikzf1 Il21 Itfg2 Mir155 Mybl1 Rarres1 Rel Sh2d1a Terc Tnf
Trip10 Vav2

Gene set: MP_DECREASED_SPLEEN_GERMINAL_CENTER_NUMBER
reduced number of spleen secondary B follicles where rapid B-cell proliferation, somatic hypermutation, and selection for antigen binding occurs
Exact source: MP:0008482
